Term: Peters anomaly
Species: Homo sapiens
Database: DISEASES (Jensen lab), knowledge channel; confidence from 1 to 5
Description: A corneal disease characterized by a central corneal leukoma and absence of the posterior corneal stroma and Descemet membrane that has material basis in mutation in the PAX6 gene on chromosome 11p13, the PITX2 gene on chromosome 4q25, the CYP1B1 gene on chromosome 2p22.2, or the FOXC1 gene on chromosome 6p25.3.
Identifier: DOID:0060673
Parent terms: is a anterior segment dysgenesis 5; is a Corneal Opacity
Child terms with annotated genes: Peters plus syndrome (1)

Genes annotated directly: confidence 5, MedlinePlus (5):
FOXC1, SOX2, CYP1B1, PITX2, PAX6

Further genes annotated to more specific terms (1):
- B3GLCT (beta 3-glucosyltransferase)
